Skin - Not Sun Exposed (Suprapubic) Male 50-59
Homo sapiens, Enrichr library GTEx Tissues V8 2023

Set type: genes expressed above or below average in a tissue or tissue sample
Resource: https://gtexportal.org/home/

Up-regulated or higher (100):
GATA3, KRT77, ACER1, SBSN, CALML5, CDHR1, PLA2G4E, RAB7B, GAN, LYPD6B, KRT80, SLC39A2, WNT7B, EFNA3, LRIT2, DSC3, VANGL2, ADGRF4, THEM5, SDR9C7, TMEM254, FOXN1, HS3ST6, PLA2G2F, KRTDAP,
TNFRSF18, TNFRSF19, GJB3, ARHGEF19, VAV3, KLC3, IGFL2, COL17A1, SDR42E1, SACK1B, KLF4, KRT1, KCNJ18, WNT3, OVCH2, GAL3ST4, LGALS7B, OR5P3, PARD6G, ANXA8L1, HR, SERPINB5, LIPM, DMKN, WNT4,
ZNF273, CENPP, NIPAL4, IL20RB, ABCA12, ACAD9, WNT16, LIPK, TFAP2C, KCNK7, GJB4, LGALSL, BNIPL, RDH12, CD207, TINCR, TGM5, ADGRF2P, CPA4, CASP14, LY6G6C, OR5P2, POU2F3, TP63, TMEM45A,
WFDC5, STARD5, LGALS7, DEGS1, IRX3, NKPD1, IGFL3, SACK1C, COL7A1, CCL27, TFAP2A, AADACL2, BPIFC, CARD18, PGLYRP4, CDX4, IL20RA, PLA2G4F, KRT10, CST6, PNPLA1, SPTSSB, KRT14, CAPNS2, ANKRD35
